Organism: Saccharomyces cerevisiae S288C
Source: Gene Ontology annotations
Aspect: cellular component
Evidence codes: HDA high-throughput direct assay; IDA direct assay; IEA electronic annotation; IMP mutant phenotype

Genes annotated directly (6):
- BSC6 (Bsc6p): located in, HDA PMID:14562095
- GLO3 (ADP-ribosylation factor GTPase-activating protein): located in, IDA PMID:15254269
- MTC1 (DUF5427 domain-containing protein MTC1): located in, IEA
- RER1 (protein retrieval receptor): located in, IDA PMID:11238450; IMP PMID:11238450
- YMD8 (Ymd8p): located in, HDA PMID:14562095
- YOL107W (uncharacterized protein): located in, HDA PMID:14562095

Further genes annotated to more specific terms (16):
- PSG1 (Psg1p)
- SEC20 (Sec20p)
- SEC26 (coatomer subunit beta)
- SEC7 (Arf family guanine nucleotide exchange factor SEC7)
- RET2 (coatomer subunit delta)
- RET3 (coatomer subunit zeta)
- USE1 (SNAP receptor USE1)
- MST28 (DUP240 family protein MST28)
- UFE1 (Ufe1p)
- SEC27 (coatomer subunit beta')
- SEC21 (coatomer subunit gamma)
- COP1 (coatomer subunit alpha)
- SEC22 (SNAP receptor SEC22)
- EXP1 (Exp1p)
- MST27 (DUP240 family protein MST27)
- SEC28 (coatomer subunit epsilon)

GO term: COPI-coated vesicle
A vesicle with a coat formed of the COPI coat complex proteins. COPI-coated vesicles are found associated with Golgi membranes at steady state, are involved in Golgi to endoplasmic reticulum (retrograde) vesicle transport, and possibly also in intra-Golgi transport.
Identifier: GO:0030137
Parent terms: is a Golgi-associated vesicle; is a coated vesicle
Child terms with annotated genes: COPI-coated Golgi to ER transport vesicle (4); COPI-coated vesicle membrane (18)
